Recurrent infection due to specific granule deficiency ORPHA:169142
Homo sapiens, Enrichr library Orphanet Augmented 2021

Set type: genes associated with a disease
Resource: http://www.orphadata.org/

Genes (102):
ARAP1, PPCDC, TRABD, B3GNT8, PTPN6, GPSM3, CORO1A, DEF6, PRMT2IP, RGS14, CSK, PRKCD, MSRB1, GRK6, GRK2, CLC, IMPDH1, TRAPPC14, CEBPE, OAZ1, ADAM8, LRCH4, ICAM3, AP5B1, GFI1,
STX10, SIGLEC5, CARD9, SAP25, RGS19, CYBA, TMC8, TALDO1, MAPKAPK3, S1PR4, CTDSP1, RNASET2, UNC93B1, APOBR, NCF1C, ZNF524, SIGIRR, DENND1C, ZDHHC18, ARRDC1, WAS, ZBTB48, MMP25, SIPA1, NBEAL2,
TOR2A, ARHGAP4, VASP, IGFLR1, CYBC1, FUT7, RPS6KA1, E2F4, TMEM102, ARPC1B, MTMR14, RNF166, GMIP, EML3, HAUS4, AC018755, FRAT2, CEACAM4, RAB44, UNC13D, SOWAHD, DOK3, RETN, ATP2A3, ARRB2,
ELL, SMARCD2, ARHGAP27, FRAT1, NADK, SMPD2, R3HDM4, SIRT7, TIPE2, EFHD2, CNPY3, MAN2B1, PSMB10, FAM117A, SH3BP1, CCDC22, TYK2, RHOG, ZDHHC12, NUDT18, TCIRG1, SHKBP1, ARHGEF1, STXBP2, C19orf38,
ARHGAP45, GRB2
